Organism: Homo sapiens
Source: miEAA, miRTarBase mature

microRNAs (2):
- hsa-miR-5195-3p
- hsa-miR-145-5p

microRNA set: MUC19
